Relations of Homo sapiens DAAM2 in MSigDB transcription factor motif sets, through Pathway Commons

DAAM2 has its expression controlled by ATF1; ATF2; ATF3; ATF4; CREB1; FOXO4; HMX1; JUN; NR3C1; PAX4; SP1; TCF3; VSX1.